Organism: Homo sapiens
Source: miEAA, GO Annotations indirect mature

microRNAs (15):
hsa-miR-24-3p hsa-miR-1-3p hsa-miR-200a-3p hsa-miR-27a-3p hsa-miR-29b-3p hsa-miR-335-5p hsa-miR-302c-5p hsa-miR-423-5p hsa-miR-92a-3p hsa-miR-552-5p hsa-miR-10b-5p hsa-miR-141-3p hsa-miR-320b hsa-miR-203a-3p hsa-miR-132-3p

microRNA set: anatomical structure formation involved in morphogenesis (GO:0048646)
